Organism: Homo sapiens
Source: Harmonizome dataset NURSA Protein Complexes
Set type: protein complex
Association: protein-protein complex associations by identification of protein in complex recovered using IP-MS
Measurement: protein complex by immuno-precipitation followed by mass spectrometry

Genes (303):
CNOT11, SMOC1, SART1, GTF2I, ECH1, VEPH1, PPP1CB, RANGAP1, RNASEH2A, CCAR2, RPS3A, MATR3, NCAPD3, RNPC3, DUOX1, YWHAG, PCMT1, TICRR, SPACA7, WDR5, PKP3, NACA, GTF3C3, ZBTB35, SYNCRIP,
C4B, U2SURP, DDX3Y, HSD17B4, SMC3, SART3, PARP1, GEMIN5, CCNT1, FBL, EWSR1, TRIM28, EIF2S1, FNBP4, EPB41L2, LMNA, MYO7B, POLR1A, AHNAK, DDX23, RANBP2, HSPA5, RAD50, CCT2, DOCK6,
ANLN, NAT10, TUBA1C, PSPC1, ZNF318, HNRNPA3, RUVBL2, NOP2, OCRL, RBBP7, NUDT21, BABAM1, NOLC1, ELOA, BCLAF1, HSPA4, HSPB1, RBM25, EEF1A1, LOC731605, CDC5L, PNO1, SMARCC2, RBM39, ABCA13,
SLTM, HNRNPA1, WTAP, BAZ1A, KHDRBS1, PRDX6, TUBB6, CCT7, CTSC, TUBA4A, DDX5, PLEKHG1, PNN, TRIM21, SFPQ, RGPD8, ANAPC4, RCC1, NGB, CCAR1, VIM, HSPA6, KIF2C, KIFC1, HNRNPA0,
ENO1, DNAH6, IGFBP3, SNRPB2, TRIP13, RPRD2, SQSTM1, TPX2, GTSE1, TENT2, TTN, SSRP1, NUDC, HSPD1, LIG3, PCMTD1, CHMP5, MPHOSPH10, SCAF8, NUP153, FUS, KIF11, SRRM1, NAB1, RBM14,
RHOBTB1, FAM161A, EIF5B, NXF1, SMARCA5, RAB5C, HRNR, MDC1, MYO18B, TOP2B, MRE11, ALYREF, KLHL24, LILRA2, GTF3C1, SEC16A, FUBP1, NDRG1, HSPA9, TOP1, POLR1G, SCAF11, UBA1, HLTF, TPI1,
NUP107, BLM, XPO1, ALDOA, RACGAP1, PDIA6, XRCC1, HSPA8, UBTF, UGDH, GALNT9, TTK, HSPA4L, CCT3, HSP90AB1, SKIC8, DOCK7, PRPF19, CDC16, RGPD4, SASH1, LDHA, MYH11, G6PD, CEP170,
CTTN, PRKDC, CNOT1, HEATR1, HSPA1B, POLDIP3, ANAPC1, GTF3C4, ARHGEF12, ZC3H18, NPM1, PRPF6, HSPA1L, ABCF1, ATF7, HNRNPA2B1, HCFC1, HNRNPAB, NONO, ANXA2, CHD7, HDLBP, TCOF1, ACTG2, NACC1,
PCBP2, HDAC2, HEXIM1, SNRNP200, PTPRD, HNRNPH3, TUBB4B, ECI2, CNOT7, GTF2H3, LRRN1, PCBP3, DDIT4, PRDX4, PSME3, DIDO1, EIF4A3, THRAP3, RFC4, NAPEPLD, KIF23, STAR, DDX39A, EEF1A2, PUS7L,
MKI67, MAP6, RFC3, SP1, PIK3CA, YWHAE, PCBP1, COIL, EIF4A2, NUMA1, TUBB2A, SEC24B, TANC2, MAD1L1, HNRNPU, VTA1, MCRS1, HNRNPK, DDX46, ECT2, PRPF8, SEPTIN9, TUBB7P, CCT8, MARF1,
TUBB, RIF1, ANXA1, TOP2A, ACTG1, SPTAN1, FIP1L1, TKT, CLASP2, DDX17, HNRNPM, HSPA2, TUBA3E, PBRM1, NAB2, CBX8, DDX21, U2AF1, POLR1C, ADGRB1, UBR5, DCD, IQGAP1, MYH9, FHL3,
DSP, ZBTB43, HNRNPR, TRIM75, PRDM8, GCN1, DHX15, CTNND1, SPAG5, UBAP2L, DDB1, CLASP1, EFTUD2, HSP90AA1, SYMPK, TBL3, GAPDH, UBA52, CPSF6, ATAD5, SYNE2, RUVBL1, WIZ, SF3B1, EIF4A1,
RFC1, TARDBP, WASHC5

Gene list: CBC31 (POLDIP3)
